# Recycling pathway of L1

Organism: Homo sapiens
Source: Harmonizome dataset Reactome Pathways 2014
Set type: pathway

Genes (27):
AP2A1, AP2A2, AP2B1, AP2M1, AP2S1, CLTA, DNM1, DNM2, DNM3, DPYSL2, EZR, KIF4A, KIF4B, L1CAM, MAPK1, MSN, NUMB, RDX, RPS6KA1, RPS6KA2, RPS6KA3, RPS6KA4, RPS6KA5, RPS6KA6, SH3GL2,
SHTN1, SRC

Link: http://www.reactome.org/PathwayBrowser/#/R-HSA-437239
